Organism: Homo sapiens
Source: Enrichr library DisGeNET
Set type: genes associated with a disease
Resource: https://www.disgenet.org

Genes (29):
- TIMP1 (TIMP metallopeptidase inhibitor 1)
- IL18 (interleukin 18)
- REN (renin)
- PROM1 (prominin 1)
- SLC25A20 (solute carrier family 25 member 20)
- IL10 (interleukin 10)
- CYP2C19 (cytochrome P450 family 2 subfamily C member 19)
- SERPINA5 (serpin family A member 5)
- POU5F1 (POU class 5 homeobox 1)
- HLA-DRB1 (major histocompatibility complex, class II, DR beta 1)
- MFAP4 (microfibril associated protein 4)
- FABP4 (fatty acid binding protein 4)
- NOS3 (nitric oxide synthase 3)
- CA2 (carbonic anhydrase 2)
- AGTR1 (angiotensin II receptor type 1)
- MPO (myeloperoxidase)
- ITGB3 (integrin subunit beta 3)
- NANOG (Nanog homeobox)
- ADRB1 (adrenoceptor beta 1)
- VNN3P (vanin 3, pseudogene)
- AHR (aryl hydrocarbon receptor)
- IRAK3 (interleukin 1 receptor associated kinase 3)
- AGT (angiotensinogen)
- ADRB2 (adrenoceptor beta 2)
- PGLYRP1 (peptidoglycan recognition protein 1)
- ALDH2 (aldehyde dehydrogenase 2 family member)
- THBS1 (thrombospondin 1)
- SERPINE1 (serpin family E member 1)
- MMP9 (matrix metallopeptidase 9)

Set: ST segment elevation myocardial infarction
